Organism: Caenorhabditis elegans
Source: Gene Ontology annotations
Aspect: biological process
Evidence codes: IBA biological aspect of ancestor; IEA electronic annotation

Genes annotated directly (2):
- lars-1 (Leucine--tRNA ligase): involved in, IEA; IBA
- lars-2 (leucine--tRNA ligase): involved in, IEA; IBA

GO term: leucyl-tRNA aminoacylation
The process of coupling leucine to leucyl-tRNA, catalyzed by leucyl-tRNA synthetase. The leucyl-tRNA synthetase is a class-I synthetase. The activated amino acid is transferred to the 2'-OH group of a leucine-accetping tRNA. The 2'-O-aminoacyl-tRNA will ultimately migrate to the 3' position via transesterification.
Identifier: GO:0006429
Parent terms: is a tRNA aminoacylation for protein translation
